Organism: Homo sapiens
Source: Enrichr library Rare Diseases AutoRIF Gene Lists
Set type: genes associated with a disease
Resource: https://amp.pharm.mssm.edu/geneshot/

Genes (18):
- C16orf95 (chromosome 16 open reading frame 95)
- CD34 (CD34 molecule)
- CDC34 (cell division cycle 34, ubiquitin conjugating enzyme)
- CUL1 (cullin 1)
- FBXO31 (F-box protein 31)
- FBXW7 (F-box and WD repeat domain containing 7)
- FOXC2 (forkhead box C2)
- FOXL1 (forkhead box L1)
- GLMN (glomulin)
- KY (kyphoscoliosis peptidase)
- MAP1LC3B (microtubule associated protein 1 light chain 3 beta)
- MYC (MYC proto-oncogene, bHLH transcription factor)
- NSF (N-ethylmaleimide sensitive factor, vesicle fusing ATPase)
- RBX1 (ring-box 1)
- SDHD (succinate dehydrogenase complex subunit D)
- SMTN (smoothelin)
- WT1 (WT1 transcription factor)
- ZCCHC14 (zinc finger CCHC-type containing 14)

Set: Glomus vagale tumors
